Gene list: PMC3252343 F4
Species: Homo sapiens
Database: Enrichr library PFOCR Pathways 2023
Study: PMC3252343
Set type: genes read from a pathway figure of a published paper
Resource: https://pfocr.wikipathways.org/

Genes (12):
- IFIT1BL1
- IFI27 (interferon alpha inducible protein 27)
- EIF1AD (eukaryotic translation initiation factor 1A domain containing)
- OAS1G
- MX1 (MX dynamin like GTPase 1)
- IFIT1 (interferon induced protein with tetratricopeptide repeats 1)
- IFIT1BL2
- USP18 (ubiquitin specific peptidase 18)
- OAS1 (2'-5'-oligoadenylate synthetase 1)
- STAT1 (signal transducer and activator of transcription 1)
- ISG15 (ISG15 ubiquitin like modifier)
- OAS1A
